Compound: Ivabradine hydrochloride
Species: Homo sapiens
Database: DSigDB
Evidence: text mining of abstracts

Genes named with it (5):
- ACE (angiotensin I converting enzyme): PMID 23929789, 21764469, 24636548, 22737949, 21448851, 23065752
- HCN2 (hyperpolarization activated cyclic nucleotide gated potassium and sodium channel 2): PMID 22956791, 21838751, 23709563, 22591131, 24583250
- HCN4 (hyperpolarization activated cyclic nucleotide gated potassium channel 4): PMID 24509430, 19818405, 21838751, 20167941, 22141457, 23308150
- NR3C2 (nuclear receptor subfamily 3 group C member 2): PMID 23596862, 22233978, 21601769, 24636548, 24855390, 22892123
- PR@: PMID 21712169, 19818405, 24406487, 20219757, 23933296
